Compounds and their targets, Probes & Drugs
Organism: Homo sapiens

PD144625: BRD4 (biochemical pActivity 8.26; cellular pActivity 7.33)
PD134704: BRD4 (biochemical pActivity 8.3; cellular pActivity 8.7)
PLX51107: BRD4 (biochemical pActivity 8.49)
NHWD-870: BRD4 (biochemical pActivity 8.59)
HJB97: BRD4 (biochemical pActivity 9.0); BRD2 (biochemical pActivity 8.78); BRD3 (biochemical pActivity 9.2)
BET bromodomain inhibitor 4: BRD4 (biochemical pActivity 9.01)
SJ995973: BRD4 (biochemical pActivity 9.06; cellular pActivity 9.06); CRBN (biochemical pActivity 9.06; cellular pActivity 9.06); BRD2 (cellular pActivity 6.31)
LY 303511: BRD4 (cellular pActivity 5.04); BRD3 (cellular pActivity 4.94); BRD2 (cellular pActivity 5.13)
PD241347: BRD4 (cellular pActivity 5.08)
PD241990: BRD4 (cellular pActivity 5.38)
PD120551: BRD4 (cellular pActivity 5.43)
PD173472: BRD4 (cellular pActivity 5.44)
PD241989: BRD4 (cellular pActivity 5.61)
PD227131: BRD4 (cellular pActivity 5.64)
PD172981: BRD4 (cellular pActivity 5.68); CRBN (cellular pActivity 6.83); BRD2 (cellular pActivity 6.4)
PD142946: BRD4 (cellular pActivity 5.78)
PD173474: BRD4 (cellular pActivity 5.8)
PD215997: BRD4 (cellular pActivity 5.82)
PD120549: BRD4 (cellular pActivity 5.86)
PD142905: BRD4 (cellular pActivity 5.88)
PD142907: BRD4 (cellular pActivity 5.89)
PD142956: BRD4 (cellular pActivity 5.9)
PD173470: BRD4 (cellular pActivity 5.96)
PD215999: BRD4 (cellular pActivity 5.96)
PD173466: BRD4 (cellular pActivity 6.09)
PD216003: BRD4 (cellular pActivity 6.24)
PD216005: BRD4 (cellular pActivity 6.25)
PD142950: BRD4 (cellular pActivity 6.29)
PD142960: BRD4 (cellular pActivity 6.3)
PD142948: BRD4 (cellular pActivity 6.33)
OXF BD 02: BRD4 (cellular pActivity 6.39)
PD142954: BRD4 (cellular pActivity 6.48)
PD216001: BRD4 (cellular pActivity 6.49)
dBET57: BRD4 (cellular pActivity 6.53); CRBN (cellular pActivity 7.96)
PD216291: BRD4 (cellular pActivity 6.62)
XH2: BRD4 (cellular pActivity 6.62); RNF114 (cellular pActivity 6.62)
PD172735: BRD4 (cellular pActivity 6.66)
LDN 109657: BRD4 (cellular pActivity 6.68)
PD215991: BRD4 (cellular pActivity 6.68)
OXFBD04: BRD4 (cellular pActivity 6.7)
